rectum muscularis
Mus musculus, Alliance of Genome Resources curated wild-type expression

Identifier: EMAPA:27085
Parent terms: is a gut muscularis; part of rectum
Aspect: anatomical structure

Genes expressed here (2):
- Calca (calcitonin/calcitonin-related polypeptide, alpha): (TS23, immunohistochemistry) PMID:16142452
- Trpv1 (transient receptor potential cation channel, subfamily V, member 1): (TS23, immunohistochemistry) PMID:16142452
